Phenotype: Jaw hyperreflexia
Species: Homo sapiens
Database: Human Phenotype Ontology gene annotations
Description: Increased intensity of muscle tendon reflexes in jaw.
Identifier: HP:0033683
Synonyms: Brisk jaw jerk
Parent terms: is a Hyperreflexia

Genes with this phenotype in their diseases (38):
- SPTLC1 (serine palmitoyltransferase long chain base subunit 1): amyotrophic lateral sclerosis 27, juvenile (OMIM:620285, 2/3)
- GLT8D1 (glycosyltransferase 8 domain containing 1): Amyotrophic lateral sclerosis (ORPHA:803, occasional)
- ATXN2 (ataxin 2): Amyotrophic lateral sclerosis (ORPHA:803, occasional)
- MATR3 (matrin 3): Amyotrophic lateral sclerosis (ORPHA:803, occasional)
- PFN1 (profilin 1): Amyotrophic lateral sclerosis (ORPHA:803, occasional)
- VCP (valosin containing protein): Amyotrophic lateral sclerosis (ORPHA:803, occasional)
- SPG21 (SPG21 abhydrolase domain containing, maspardin): mast syndrome (OMIM:248900, 7/12)
- HNRNPA1 (heterogeneous nuclear ribonucleoprotein A1): Amyotrophic lateral sclerosis (ORPHA:803, occasional)
- NEFH (neurofilament heavy chain): Amyotrophic lateral sclerosis (ORPHA:803, occasional)
- GLE1 (GLE1 RNA export mediator): Amyotrophic lateral sclerosis (ORPHA:803, occasional)
- DAO (D-amino acid oxidase): Amyotrophic lateral sclerosis (ORPHA:803, occasional)
- NRCAM (neuronal cell adhesion molecule): neurodevelopmental disorder with neuromuscular and skeletal abnormalities (OMIM:619833, 1/10)
- FIG4 (FIG4 phosphoinositide 5-phosphatase): Amyotrophic lateral sclerosis (ORPHA:803, occasional)
- CCNF (cyclin F): Amyotrophic lateral sclerosis (ORPHA:803, occasional)
- ITPR1 (inositol 1,4,5-trisphosphate receptor type 1): spinocerebellar ataxia type 29 (OMIM:117360, 1/1)
- CFAP410 (cilia and flagella associated protein 410): Amyotrophic lateral sclerosis (ORPHA:803, occasional)
- TBK1 (TANK binding kinase 1): Amyotrophic lateral sclerosis (ORPHA:803, occasional)
- CHMP2B (charged multivesicular body protein 2B): Amyotrophic lateral sclerosis (ORPHA:803, occasional)
- SQSTM1 (sequestosome 1): Amyotrophic lateral sclerosis (ORPHA:803, occasional)
- OPTN (optineurin): Amyotrophic lateral sclerosis (ORPHA:803, occasional)
- UBQLN2 (ubiquilin 2): Amyotrophic lateral sclerosis (ORPHA:803, occasional)
- ANG (angiogenin): Amyotrophic lateral sclerosis (ORPHA:803, occasional)
- TARDBP (TAR DNA binding protein): Amyotrophic lateral sclerosis (ORPHA:803, occasional)
- SOD1 (superoxide dismutase 1): Amyotrophic lateral sclerosis (ORPHA:803, occasional)
- VAPB (VAMP associated protein B and C): Amyotrophic lateral sclerosis (ORPHA:803, occasional)
- PRPH (peripherin): Amyotrophic lateral sclerosis (ORPHA:803, occasional)
- CHCHD10 (coiled-coil-helix-coiled-coil-helix domain containing 10): Amyotrophic lateral sclerosis (ORPHA:803, occasional)
- TREM2 (triggering receptor expressed on myeloid cells 2): Amyotrophic lateral sclerosis (ORPHA:803, occasional)
- TAF15 (TATA-box binding protein associated factor 15): Amyotrophic lateral sclerosis (ORPHA:803, occasional)
- AP4M1 (adaptor related protein complex 4 subunit mu 1): hereditary spastic paraplegia 50 (OMIM:612936, 4/4)
- FUS (FUS DNA/RNA binding protein): Amyotrophic lateral sclerosis (ORPHA:803, occasional)
- ERBB4 (erb-b2 receptor tyrosine kinase 4): Amyotrophic lateral sclerosis (ORPHA:803, occasional)
- LRP12 (LDL receptor related protein 12): Amyotrophic lateral sclerosis (ORPHA:803, occasional)
- GCH1 (GTP cyclohydrolase 1): dystonia 5 (OMIM:128230, 2/4)
- NEK1 (NIMA related kinase 1): Amyotrophic lateral sclerosis (ORPHA:803, occasional)
- DCTN1 (dynactin subunit 1): Amyotrophic lateral sclerosis (ORPHA:803, occasional)
- ANXA11 (annexin A11): Amyotrophic lateral sclerosis (ORPHA:803, occasional)
- UNC13A (unc-13 homolog A): Amyotrophic lateral sclerosis (ORPHA:803, occasional)
